Organism: Homo sapiens
Source: Enrichr library ARCHS4 TFs Coexp
Set type: genes whose expression correlates most with the named gene across public RNA-seq samples
Resource: http://amp.pharm.mssm.edu/archs4

Genes (299):
RAPGEF4 CABP1 UNC13A FAT2 RAB3A CAMK2B SLC8A2 CPLX1 SYNGR1 MAP3K10 NAPB CLSTN1 GPR162 RAP1GAP RIMS4 PAQR6 DLGAP1 MAPK8IP2 NCS1 QDPR NFE2L1 PACSIN1 DLG4 SPTAN1 FAIM2
PLEKHB1 SORT1 NRXN2 DAB2IP MAP4 KCTD2 SCN1B KCNS1 MINK1 RAPGEF5 MTURN FAM163B LGI3 JPH3 CLIP3 GPRC5B TCEAL6 LYNX1 LGI4 CRTC1 HHATL KNDC1 RIMS3 RPH3A CARNS1
NDRG4 AK5 ATP2B3 NCDN SLC22A17 YWHAH IQSEC1 GOLGA7B SYN1 DKK3 PINK1 SRCIN1 MAP1A ATP2B2 ANKRD24 CKMT1B ASPNAT ARHGEF25 TPPP DDN SHISA4 DBNDD2 NDRG2 CBLN3 KCNJ12
SEPTIN5 PRRT2 TMEM151A GDI1 ATP2A2 ADAM22 SCN4B MAPK8IP1 OLFM1 GABBR1 CTSF SULT4A1 SYNPO ATP1B2 PNMA8B PDZD4 GIT1 KCNA2 SCN2B AIFM3 MAPRE3 TMEM59L MAG MAP6D1 TUBB4A
VAMP2 PI4KA MAPK8IP3 ADGRB2 GABRA6 BCL2L2 SPARCL1 CLCN4 NRGN IDS ATN1 UNC5A KCNH3 NFIX CHN1 PPFIA3 SV2A WBP2 KCNJ9 ABCA2 CAMKK2 DIRAS2 KCNA1 KCNC3 PHF24
SYN2 CAMTA2 ARHGDIG RP5-1187M17.10 ZCCHC24 KLC2 OPCML IQSEC3 RUNDC3A DNAJC6 ATP1A3 ABR ATP1A2 SNPH RBFOX1 YWHAG CDH22 EPB41L1 KIFC2 SPTBN2 KCNQ2 CNTNAP1 PSD3 SYT7 AC255361.1
CA11 PPFIA4 ADCY1 FBXO2 TOM1L2 CCK SH3GL2 SV2B SPRYD3 CD99L2 GAS7 RAB6B CPLX2 SNTA1 CBLN1 SYP THRA GRM4 SLC25A23 IL17D TSPAN7 CLSTN3 CHRM1 NXPH3 ZER1
FAM168A TLE5 ZBTB4 IGSF8 MT-ND3 KIF1C SYT1 ADAM11 PITPNM3 RUSC2 RASGRF1 SNCB LMTK3 IQSEC2 DNAJB2 VXN CRY2 CALM1 NACC2 FXYD1 ITPK1 GNAO1 PSD PRKACA HAPLN4
MYRIP HPCA ADGRL1 PPP2R5B HPCAL4 SNAP25 EEF1A2 RCAN2 CAMK2A PRRT1 KCNT1 DCTN1 PRKCE SNAP91 BSN STXBP1 SLC6A17 PPP2R2C PRKAR1B DNM1 TOLLIP GRIN2C DIRAS1 MCF2L APBB1
TMEM151B SLC17A7 NPTXR HCN2 ARNT2 PIP4K2B PRR35 NGEF MT3 GABARAPL1 DAAM2 SEPTIN8 STX1B SPOCK1 AGAP2 CBX7 FBXO41 PTGDS FAM131B CAMK2G SCAMP5 GRIN1 CNP CTIF LRTM2
GALNT17 PPP3R1 DYNLL2 KIF5A B3GAT1 SLC6A7 CDK5R2 GABRD CALM3 LMTK1 PLEKHM2 APLP1 ADORA1 NPTX1 PPP3CB CASKIN1 NYAP1 KIAA0513 GABRA1 KCNJ4 PKD1 SLC12A5 PIP5K1C TTBK1 AGAP3
JPH4 MBP CEND1 BIN1 SEPTIN4 ACO2 PRKCZ PCDHGC5 STMN3 ARHGEF4 NEURL1 FBXO31 ABLIM2 CACNB1 MTSS2 MDGA1 ZNF365 KCNC1 VSNL1 KIF1A BRSK1 CADM3 ATP9A SPTBN4

Set: TEF human tf ARCHS4 coexpression
